Organism: Arabidopsis thaliana
Source: Gene Ontology annotations
Aspect: biological process
Evidence codes: IDA direct assay

Genes annotated directly (5):
- AT3G48510 (AtIII18x5-like protein): acts upstream of or within, IDA PMID:28857190
- AT3G27250 (uncharacterized protein): acts upstream of or within, IDA PMID:28857190
- AT5G50360 (von willebrand factor A domain protein): acts upstream of or within, IDA PMID:28857190
- AT5G40800 (uncharacterized protein): acts upstream of or within, IDA PMID:27811239
- AT5G40790 (uncharacterized protein): acts upstream of or within, IDA PMID:28857190

GO term: negative regulation of DNA-templated transcription initiation
Any process that stops, prevents, or reduces the frequency, rate or extent of DNA-templated transcription initiation.
Identifier: GO:2000143
Synonyms: negative regulation of DNA-dependent transcription, initiation; negative regulation of DNA-templated transcription, initiation; negative regulation of initiation of DNA-dependent transcription; negative regulation of transcription initiation, DNA-dependent
Parent terms: is a negative regulation of DNA-templated transcription; is a regulation of DNA-templated transcription initiation
Regulates: negatively regulates DNA-templated transcription initiation
